# B cell, lung

Organism: Homo sapiens
Source: Human Reference Atlas ASCT+B tables
Organ: lung

Gene markers (8):
- BANK1 (B cell scaffold protein with ankyrin repeats 1)
- CD19 (CD19 molecule)
- CD22 (CD22 molecule)
- CD53 (CD53 molecule)
- CD79A (CD79a molecule)
- CORO1A (coronin 1A)
- MS4A1 (membrane spanning 4-domains A1)
- PTPRC (protein tyrosine phosphatase receptor type C)

Protein markers (3):
CD19 PTPRC MS4A1

Located in: immune system of respiratory tract
